# ATP-dependent topological DNA co-entrapment activity

Organism: Nakaseomyces glabratus CBS 138
Source: Gene Ontology annotations
Aspect: molecular function
Evidence codes: IEA electronic annotation

A DNA binding activity in which a protein complex interacts with at least one DNA duplex to encircle the DNA molecules with a loose fitting ring.

Genes annotated directly (2):
- CAGL0H02805g: contributes to, IEA
- CAGL0F02079g: contributes to, IEA

Identifier: GO:0061776
Synonyms: ATP-dependent ring closure activity
Parent terms: is a double-stranded DNA binding
